gamma-glutamyl carboxylase activity (GO:0008488)
Mus musculus, miEAA, GO Annotations indirect mature

microRNAs (8):
mmu-miR-1199-5p, mmu-miR-1843b-5p, mmu-miR-298-5p, mmu-miR-329-3p, mmu-miR-362-3p, mmu-miR-546, mmu-miR-709, mmu-miR-764-3p
